Gene list: GATA1 22025678 ChIP-Seq K562 Human
Species: Homo sapiens
Database: Enrichr library ChEA 2022
Study: PMID:22025678
Set type: target genes near binding peaks of a transcription factor in ChIP experiments
Resource: https://maayanlab.cloud/chea3/

Genes (27):
- ABCB5 (ATP binding cassette subfamily B member 5)
- PIK3AP1 (phosphoinositide-3-kinase adaptor protein 1)
- INMT (indolethylamine N-methyltransferase)
- SPTAN1 (spectrin alpha, non-erythrocytic 1)
- CNNM1 (cyclin and CBS domain divalent metal cation transport mediator 1)
- MYNN (myoneurin)
- RSAD2 (radical S-adenosyl methionine domain containing 2)
- SLC44A2 (solute carrier family 44 member 2 (CTL2 blood group))
- MTR (5-methyltetrahydrofolate-homocysteine methyltransferase)
- RCL1 (RNA terminal phosphate cyclase like 1)
- MBNL2 (muscleblind like splicing regulator 2)
- ATXN1 (ataxin 1)
- IVNS1ABP (influenza virus NS1A binding protein)
- SDK2 (sidekick cell adhesion molecule 2)
- ABCB10 (ATP binding cassette subfamily B member 10)
- CREB3L3 (cAMP responsive element binding protein 3 like 3)
- CD36 (CD36 molecule (CD36 blood group))
- BMP2K (BMP2 inducible kinase)
- NBAS (NBAS subunit of NRZ tethering complex)
- HSPB3 (heat shock protein family B (small) member 3)
- FAM117A (family with sequence similarity 117 member A)
- SLC43A3 (solute carrier family 43 member 3)
- PRMT3 (protein arginine methyltransferase 3)
- MRM1 (mitochondrial rRNA methyltransferase 1)
- RPL22L1 (ribosomal protein L22 like 1)
- CDH1 (cadherin 1)
- NPRL3 (NPR3 like, GATOR1 complex subunit)
